CD4-positive, alpha-beta T cell activation
Homo sapiens, Gene Ontology annotations

The change in morphology and behavior of a CD4-positive, alpha-beta T cell resulting from exposure to a mitogen, cytokine, chemokine, cellular ligand, or an antigen for which it is specific.

Identifier: GO:0035710
Parent terms: is a alpha-beta T cell activation
Child terms with annotated genes: T-helper 1 cell activation (3); T-helper 2 cell activation (1); CD4-positive, alpha-beta T cell differentiation (62)
Aspect: biological process
Evidence codes: IDA direct assay; IEA electronic annotation; ISS sequence or structural similarity

Genes annotated directly (4):
- CDH26 (cadherin 26): involved in, IDA PMID:28051089
- NKG7 (natural killer cell granule protein 7): involved in, ISS
- RSAD2 (radical S-adenosyl methionine domain containing 2): involved in, ISS; IEA
- STOML2 (stomatin like 2): involved in, ISS; IEA

Further genes annotated to more specific terms (64):
- IL18 (interleukin 18)
- ASCL2 (achaete-scute family bHLH transcription factor 2)
- CTSL (cathepsin L)
- ATP7A (ATPase copper transporting alpha)
- KMT2A (lysine methyltransferase 2A)
- IL6 (interleukin 6)
- STAT4 (signal transducer and activator of transcription 4)
- SOCS3 (suppressor of cytokine signaling 3)
- TBK1 (TANK binding kinase 1)
- ZFPM1 (zinc finger protein, FOG family member 1)
- IL18RAP (interleukin 18 receptor accessory protein)
- NFKBIZ (NFKB inhibitor zeta)
- PSMA6 (proteasome 20S subunit alpha 6)
- LEF1 (lymphoid enhancer binding factor 1)
- PSMB4 (proteasome 20S subunit beta 4)
- PSMB9 (proteasome 20S subunit beta 9)
- STAT3 (signal transducer and activator of transcription 3)
- PSMB3 (proteasome 20S subunit beta 3)
- RORC (RAR related orphan receptor C)
- LY9 (lymphocyte antigen 9)
- HMGB1 (high mobility group box 1)
- ICOSLG (inducible T cell costimulator ligand)
- PSMA3 (proteasome 20S subunit alpha 3)
- PSMA2 (proteasome 20S subunit alpha 2)
- IL6ST (interleukin 6 cytokine family signal transducer)
- PSMB10 (proteasome 20S subunit beta 10)
- FOXP1 (forkhead box P1)
- BATF (basic leucine zipper ATF-like transcription factor)
- IL18R1 (interleukin 18 receptor 1)
- SPN (sialophorin)
- TBX21 (T-box transcription factor 21)
- GPR183 (G protein-coupled receptor 183)
- PTGER4 (prostaglandin E receptor 4)
- IL12B (interleukin 12B)
- PSMA7 (proteasome 20S subunit alpha 7)
- IL10 (interleukin 10)
- TMEM98 (transmembrane protein 98)
- CEBPB (CCAAT enhancer binding protein beta)
- GATA3 (GATA binding protein 3)
- SEMA4A (semaphorin 4A)
- IRF4 (interferon regulatory factor 4)
- IL21 (interleukin 21)
- PSMA5 (proteasome 20S subunit alpha 5)
- CRACR2A (calcium release activated channel regulator 2A)
- PSMB8 (proteasome 20S subunit beta 8)
- PSMB1 (proteasome 20S subunit beta 1)
- IL6R (interleukin 6 receptor)
- ICOS (inducible T cell costimulator)
- TOX (thymocyte selection associated high mobility group box)
- PSMA4 (proteasome 20S subunit alpha 4)
- SLAMF6 (SLAM family member 6)
- PIK3R1 (phosphoinositide-3-kinase regulatory subunit 1)
- PSMA1 (proteasome 20S subunit alpha 1)
- PDP2 (pyruvate dehydrogenase phosphatase catalytic subunit 2)
- FOXP3 (forkhead box P3)
- MEN1 (menin 1)
- ENTPD7 (ectonucleoside triphosphate diphosphohydrolase 7)
- JAK1 (Janus kinase 1)
- AP3B1 (adaptor related protein complex 3 subunit beta 1)
- RORA (RAR related orphan receptor A)
- PSMB2 (proteasome 20S subunit beta 2)
- MTOR (mechanistic target of rapamycin kinase)
- MYB (MYB proto-oncogene, transcription factor)
- TNFSF4 (TNF superfamily member 4)
